Organism: Mus musculus
Source: TransmiR v3, ChIP-seq

Level 1: binding at a predicted promoter (156):
mmu-mir-7239, mmu-mir-1930, mmu-mir-8120, mmu-mir-692-2, mmu-mir-383, mmu-mir-701, mmu-mir-3069, mmu-mir-6236, mmu-mir-3078, mmu-mir-7011, mmu-mir-196b, mmu-mir-6980, mmu-mir-1905, mmu-mir-124-1, mmu-mir-5135, mmu-mir-9b-3, mmu-mir-3474, mmu-mir-3080, mmu-mir-12201, mmu-mir-3076, mmu-mir-1953, mmu-mir-9b-1, mmu-mir-3473c, mmu-mir-3968, mmu-mir-6941,
mmu-mir-744, mmu-mir-1907, mmu-mir-3535, mmu-mir-1b, mmu-mir-207, mmu-mir-6999, mmu-mir-1938, mmu-mir-690, mmu-mir-1945, mmu-mir-6967-2, mmu-mir-1942, mmu-mir-1902, mmu-mir-3105, mmu-mir-762, mmu-mir-149, mmu-mir-7061, mmu-mir-3093, mmu-mir-804, mmu-mir-6920, mmu-mir-5113, mmu-mir-3082, mmu-mir-7025, mmu-mir-7658, mmu-mir-3057, mmu-mir-7036a,
mmu-mir-219b, mmu-mir-7031, mmu-mir-6995, mmu-mir-9-2, mmu-mir-12205, mmu-mir-12206, mmu-mir-3086, mmu-mir-152, mmu-mir-3106, mmu-mir-6369, mmu-mir-6951, mmu-mir-21c, mmu-mir-5098, mmu-mir-5627, mmu-mir-7053, mmu-mir-5621, mmu-mir-6402, mmu-mir-9768, mmu-mir-455, mmu-mir-7654, mmu-mir-1903, mmu-mir-6991, mmu-mir-12200, mmu-mir-3971, mmu-mir-12180,
mmu-mir-7240, mmu-mir-6409, mmu-mir-1955, mmu-mir-365-1, mmu-mir-1970b, mmu-mir-3074-2, mmu-mir-6909, mmu-mir-1291, mmu-mir-203b, mmu-mir-33, mmu-mir-101c, mmu-mir-8109, mmu-mir-695, mmu-mir-12203, mmu-mir-3087, mmu-mir-12192, mmu-mir-693, mmu-mir-3104, mmu-mir-6899, mmu-mir-5623, mmu-mir-8111, mmu-mir-10a, mmu-mir-1231, mmu-mir-1249, mmu-mir-12188,
mmu-mir-7085, mmu-mir-1970c, mmu-mir-6919, mmu-mir-1900, mmu-mir-1932, mmu-mir-9-1, mmu-mir-9718, mmu-mir-3079, mmu-mir-1192, mmu-mir-5046, mmu-mir-6932, mmu-mir-187, mmu-mir-3092, mmu-mir-6337, mmu-mir-1271, mmu-mir-681, mmu-mir-7012, mmu-mir-5126, mmu-mir-615, mmu-mir-6981, mmu-mir-1901, mmu-mir-7089, mmu-mir-6948, mmu-mir-5130, mmu-mir-342,
mmu-mir-6403, mmu-mir-5129, mmu-mir-12197, mmu-mir-125b-1, mmu-mir-6976, mmu-mir-6939, mmu-mir-598, mmu-mir-706, mmu-mir-5101, mmu-let-7a-2, mmu-mir-7050, mmu-mir-100, mmu-mir-7670, mmu-mir-12181, mmu-mir-193b, mmu-mir-687, mmu-mir-6990, mmu-mir-7000, mmu-mir-5131, mmu-mir-6953, mmu-mir-718, mmu-mir-8091, mmu-mir-1895, mmu-mir-8114, mmu-mir-7065,
mmu-mir-6546, mmu-mir-7070, mmu-mir-107, mmu-mir-483, mmu-mir-7073, mmu-mir-126a

Level 2: binding at a promoter supported by high-throughput data (233):
mmu-let-7b, mmu-let-7c-2, mmu-let-7i, mmu-mir-101b, mmu-mir-103-2, mmu-mir-106a, mmu-mir-10b, mmu-mir-1190, mmu-mir-1199, mmu-mir-1224, mmu-mir-124-3, mmu-mir-1247, mmu-mir-128-1, mmu-mir-1306, mmu-mir-135b, mmu-mir-141, mmu-mir-148a, mmu-mir-151, mmu-mir-153, mmu-mir-155, mmu-mir-1668, mmu-mir-181c, mmu-mir-181d, mmu-mir-1839, mmu-mir-186,
mmu-mir-188, mmu-mir-1893, mmu-mir-1898, mmu-mir-18b, mmu-mir-1927, mmu-mir-1929, mmu-mir-1931, mmu-mir-1936, mmu-mir-193a, mmu-mir-1943, mmu-mir-1947, mmu-mir-1948, mmu-mir-1954, mmu-mir-1962, mmu-mir-1966, mmu-mir-1968, mmu-mir-1981, mmu-mir-19b-2, mmu-mir-200c, mmu-mir-203, mmu-mir-20b, mmu-mir-218-2, mmu-mir-219a-2, mmu-mir-21b, mmu-mir-28c,
mmu-mir-29b-2, mmu-mir-29c, mmu-mir-3058, mmu-mir-3062, mmu-mir-3067, mmu-mir-3081, mmu-mir-3084-2, mmu-mir-3091, mmu-mir-3094, mmu-mir-3095, mmu-mir-30a, mmu-mir-30c-2, mmu-mir-31, mmu-mir-3103, mmu-mir-3108, mmu-mir-3112, mmu-mir-32, mmu-mir-331, mmu-mir-335, mmu-mir-338, mmu-mir-340, mmu-mir-3473d, mmu-mir-3473f, mmu-mir-3473g, mmu-mir-34b,
mmu-mir-34c, mmu-mir-350, mmu-mir-3547, mmu-mir-3618, mmu-mir-362, mmu-mir-363, mmu-mir-375, mmu-mir-3967, mmu-mir-486a, mmu-mir-486b, mmu-mir-491, mmu-mir-500, mmu-mir-501, mmu-mir-504, mmu-mir-505, mmu-mir-5116, mmu-mir-5128, mmu-mir-5132, mmu-mir-5134, mmu-mir-532, mmu-mir-551b, mmu-mir-5617, mmu-mir-5618, mmu-mir-5619, mmu-mir-5624,
mmu-mir-5709, mmu-mir-5710, mmu-mir-574, mmu-mir-592, mmu-mir-6241, mmu-mir-6335, mmu-mir-6353, mmu-mir-6384, mmu-mir-6391, mmu-mir-6392, mmu-mir-6394, mmu-mir-6399, mmu-mir-6400, mmu-mir-6405, mmu-mir-6407, mmu-mir-652, mmu-mir-6538, mmu-mir-6539, mmu-mir-672, mmu-mir-676, mmu-mir-6896, mmu-mir-6897, mmu-mir-6900, mmu-mir-6901, mmu-mir-6904,
mmu-mir-6905, mmu-mir-6906, mmu-mir-6908, mmu-mir-6914, mmu-mir-6915, mmu-mir-6916, mmu-mir-692-1, mmu-mir-6926, mmu-mir-6933, mmu-mir-6937, mmu-mir-694, mmu-mir-6940, mmu-mir-6942, mmu-mir-6947, mmu-mir-6958, mmu-mir-6959, mmu-mir-6961, mmu-mir-6964, mmu-mir-6965, mmu-mir-6973b, mmu-mir-6974, mmu-mir-6979, mmu-mir-6984, mmu-mir-6985, mmu-mir-6986,
mmu-mir-6993, mmu-mir-6994, mmu-mir-6996, mmu-mir-6997, mmu-mir-6998, mmu-mir-7002, mmu-mir-7003, mmu-mir-7004, mmu-mir-7005, mmu-mir-7006, mmu-mir-7008, mmu-mir-7019, mmu-mir-7021, mmu-mir-7023, mmu-mir-7024, mmu-mir-7026, mmu-mir-7029, mmu-mir-7032, mmu-mir-7033, mmu-mir-7037, mmu-mir-704, mmu-mir-7041, mmu-mir-7042, mmu-mir-7044, mmu-mir-705,
mmu-mir-7056, mmu-mir-7057, mmu-mir-7058, mmu-mir-7064, mmu-mir-7068, mmu-mir-7071, mmu-mir-7075, mmu-mir-7077, mmu-mir-7078, mmu-mir-708, mmu-mir-7080, mmu-mir-7083, mmu-mir-7084, mmu-mir-7087, mmu-mir-7092, mmu-mir-7117, mmu-mir-7118, mmu-mir-717, mmu-mir-719, mmu-mir-7212, mmu-mir-7219, mmu-mir-7224, mmu-mir-7225, mmu-mir-7226, mmu-mir-7231,
mmu-mir-7235, mmu-mir-7236, mmu-mir-7238, mmu-mir-7243, mmu-mir-7578, mmu-mir-763, mmu-mir-7648, mmu-mir-7650, mmu-mir-7651, mmu-mir-7657, mmu-mir-7659, mmu-mir-7661, mmu-mir-7662, mmu-mir-7663, mmu-mir-7665, mmu-mir-7666, mmu-mir-7672, mmu-mir-7675, mmu-mir-7677, mmu-mir-7682, mmu-mir-8092, mmu-mir-8095, mmu-mir-8097, mmu-mir-8100, mmu-mir-8104,
mmu-mir-8108, mmu-mir-8116, mmu-mir-873a, mmu-mir-876, mmu-mir-877, mmu-mir-879, mmu-mir-9-3, mmu-mir-92a-2

Transcription factor: Dppa4 (developmental pluripotency associated 4)
